Organism: Homo sapiens
Source: DisGeNET, all sources
Class: Disease or Syndrome

Score 0.3 or more (8):
IFNG, IL1B, IL4, CXCL8, IL10, MMP2, CCL2, TNF

Score below 0.1, mostly text-mined (3):
- CBS (cystathionine beta-synthase)
- CD1A (CD1a molecule)
- LOC102724560 (cystathionine beta-synthase like)

Disease: Leishmaniasis, New World
UMLS: C0086540
